GO term: negative regulation of amyloid-beta clearance
Species: Mus musculus
Database: Gene Ontology annotations
Description: Any process that stops, prevents or reduces the frequency, rate or extent of amyloid-beta clearance.
Identifier: GO:1900222
Synonyms: down regulation of beta-amyloid clearance; down-regulation of beta-amyloid clearance; downregulation of beta-amyloid clearance; negative regulation of beta-amyloid clearance
Parent terms: is a negative regulation of multicellular organismal process; is a regulation of amyloid-beta clearance
Regulates: negatively regulates amyloid-beta clearance
Aspect: biological process
Evidence codes: IDA direct assay; IEA electronic annotation; IGI genetic interaction; IMP mutant phenotype; ISO sequence orthology

Genes annotated directly (10):
- Lrpap1 (low density lipoprotein receptor-related protein associated protein 1): involved in, IEA; ISO
- Tnf (tumor necrosis factor): involved in, IGI with Ifng, Ifngr1 (occurs in microglial cell) PMID:17255335
- Pla2g3 (phospholipase A2, group III): acts upstream of or within, IDA (has input Ide) PMID:26637123
- Srebf2 (sterol regulatory element binding factor 2): involved in, IEA; ISO
- Myocd (myocardin): acts upstream of, ISO
- Srf (serum response factor): acts upstream of, ISO
- Cyp51 (cytochrome P450, family 51): involved in, IMP (occurs in microglial cell) PMID:20876579
- Hmgcr (3-hydroxy-3-methylglutaryl-Coenzyme A reductase): involved in, IMP (occurs in microglial cell) PMID:20876579
- Ifng (interferon gamma): involved in, IGI with Tnf, Ifngr1 (occurs in microglial cell) PMID:17255335; IDA (occurs in microglial cell) PMID:29061364
- Ifngr1 (interferon gamma receptor 1): involved in, IGI with Ifng, Tnf (occurs in microglial cell) PMID:17255335
